PFOCR Pathways 2023
Organism: Homo sapiens
Source: Enrichr
Each entry lists genes read from a pathway figure of a published paper.

SMAD2, SMAD4, SMURF2, PMEPA1, SMURF1, ATF6, TGFBR1 (PMC7073073 F8)
IRS2, KEAP1, PLP2, IGF1, GRB2, MTOR (PMC7260123 F9)
FECH, UROD, ABCB6, UROS, CPOX, PPOX, ABCG2 (PMC7435111 F1)
TLR2, IL10, CD4, AHR, FOXP3 (PMC6904658 F2)
RAD51, POLE, PARP1, BRCA1, BRCA2 (PMC6430710 F5)
FGFR1OP2, SLMAP, MOB4, NF2, STRN, SAV1 (PMC6748048 F1)
IL21, CD4, IL1R1, BCL6, CXCR5, TLR8, ICOS (PMC6110613 F2)
GSDMD, FAS, NLRP3, MLKL, IL18 (PMC7886759 F4)
BMPR2, SMAD5, SMAD4, SMAD1, SMAD6 (PMC7151139 F1)
SUZ12, HDAC1, STAT3, CDH1, SNAI2, EZH2, JAK2 (PMC6956807 F8)
MYD88, PPARA, KEAP1, FAS, BAX, CYP2E1, TLR4, FOXO1 (PMC7939748 F3)
USP48, USP15, SOCS1, CUL2, CUL1, RBX1-PS, RBX1, SKP1 (PMC7407660 F2)
SMAD3, SMAD2, BMPR2, SMAD5, SMAD1, ENG, SMAD9 (PMC7564048 F3)
TGFB1, SMAD3, SMAD2, SMAD4, SPHK1, S1PR2 (PMC6230725 F1)
AR, CTSA, ACE, STAR, AGT (PMC7438890 F1)
ACE2, PPIA, FURIN, TMPRSS2, DPP4 (PMC7305909 F1)
ACLY, SCD, ELOVL6, FASN, FAS, ACAT1, ACACA (PMC6146607 F1)
CSF3, CXCR2, CSF2, CSF1, TAFAZZIN, CXCL5 (PMC6557283 F2)
FLG, CYP1A1, AHR, LORICRIN, OVOL1, IVL (PMC6032276 F6)
CCND1, CDH2, PARP1, BAX, IGF1R (PMC8051751 F6)
CPO, IL1B, JUN, IL6, MAK, TNF, GC (PMC7793647 F2)
TGFB1, POMC, MC1R, JUN, SMAD4, MITF, PAX3 (PMC7249724 F3)
MYD88, TRAF6, IRAK1, LBP, TIRAP, IRAK4, CD14 (PMC7268359 F6)
AANAT, ASMT, AHR, PDK1, HIF1A, PDC (PMC7795031 F1)
ACE2, SARS1, ACE, TMPRSS2, ANG, ATR (PMC7934813 F2)
TLR2, CCL12, TLR9, NOD2, TLR8, CCL2, TLR7 (PMC8015888 F8)
MC1R, GSK3B, TYRP1, DCT, MAK, MITF, TYR (PMC7555855 F1)
IL22, REG3G, STAT3, IL22B, FGF21, BCL2, MTOR (PMC7359092 F1)
CEBPB, TRAF5, TRAF6, MAK, TRAF2, IL17RC (PMC5732092 F2)
MYD88, IRAK2, TRAF6, IRAK1, IRAK4 (PMC7827341 F2)
CXCL10, IL10, IL6, CXCL2, TNF, CXCL1, MMP9 (PMC7369546 F4)
IRS1, KEAP1, ULK1, RBX1-PS, RNF186, RBX1 (PMC7794007 F1)
CENPF, SP1, STAT3, ERBB2, DDIT3, TP53, SKP2 (PMC7384693 F6)
TUB, MYD88, DDC, STAM, TRAF2 (PMC2042021 F6)
PCNA, FEN1, LIG1, OGG1, PARP1, XRCC1, LIG4, BRCA1 (PMC5991907 F4)
SMAD3, SMAD2, SMAD4, NLRP3, IL18 (PMC7583981 F5)
TRAF6, IRAK1, TIRAP, AK4, IRAK4, TAB2, BTRC (PMC7397420 F12)
ARF1, RAB27A, RAB27B, RAB22A, ARF6, RAB7B (PMC4654299 F2)
SMAD3, SMAD2, SMAD4, TGFBR1, TGFBR2 (PMC7522371 F4)
SMAD3, SIRT6, SIRT1, FOXO3, SIRT3 (PMC7145977 F4)
